# Transcriptional regulation by RUNX2

Organism: Homo sapiens
Source: Harmonizome dataset Reactome Pathways 2024
Set type: pathway
Association: protein-pathway associations from curated pathways
Measurement: association by literature curation

Genes (106):
- CDK1 (cyclin dependent kinase 1)
- ABL1 (ABL proto-oncogene 1, non-receptor tyrosine kinase)
- PSMA7 (proteasome 20S subunit alpha 7)
- UBB (ubiquitin B)
- CDKN1A (cyclin dependent kinase inhibitor 1A)
- AKT2 (AKT serine/threonine kinase 2)
- PSMD7 (proteasome 26S subunit, non-ATPase 7)
- PSMD8 (proteasome 26S subunit, non-ATPase 8)
- ESR1 (estrogen receptor 1)
- DLX6 (distal-less homeobox 6)
- MSX2 (msh homeobox 2)
- PSMA3 (proteasome 20S subunit alpha 3)
- MAPK1 (mitogen-activated protein kinase 1)
- ADRM1 (ADRM1 26S proteasome ubiquitin receptor)
- SMAD6 (SMAD family member 6)
- CCNB1 (cyclin B1)
- PSMC1 (proteasome 26S subunit, ATPase 1)
- STAT1 (signal transducer and activator of transcription 1)
- PSMD14 (proteasome 26S subunit, non-ATPase 14)
- HDAC4 (histone deacetylase 4)
- RB1 (RB transcriptional corepressor 1)
- AKT3 (AKT serine/threonine kinase 3)
- SOX9 (SRY-box transcription factor 9)
- SMAD1 (SMAD family member 1)
- PSMB3 (proteasome 20S subunit beta 3)
- PSMB1 (proteasome 20S subunit beta 1)
- CDK4 (cyclin dependent kinase 4)
- PSMB2 (proteasome 20S subunit beta 2)
- WWP1 (WW domain containing E3 ubiquitin protein ligase 1)
- PSMD6 (proteasome 26S subunit, non-ATPase 6)
- ZNF521 (zinc finger protein 521)
- PSMD3 (proteasome 26S subunit, non-ATPase 3)
- BGLAP (bone gamma-carboxyglutamate protein)
- PSMD2 (proteasome 26S subunit ubiquitin receptor, non-ATPase 2)
- HIVEP3 (HIVEP zinc finger 3)
- RBX1 (ring-box 1)
- YAP1 (Yes1 associated transcriptional regulator)
- GLI3 (GLI family zinc finger 3)
- AR (androgen receptor)
- SKP1 (S-phase kinase associated protein 1)
- UBC (ubiquitin C)
- PSMC3 (proteasome 26S subunit, ATPase 3)
- SMAD4 (SMAD family member 4)
- HEY1 (hes related family bHLH transcription factor with YRPW motif 1)
- COL1A1 (collagen type I alpha 1 chain)
- SRC (SRC proto-oncogene, non-receptor tyrosine kinase)
- RBM14 (RNA binding motif protein 14)
- RUNX1 (RUNX family transcription factor 1)
- NKX3-2 (NK3 homeobox 2)
- PSMA1 (proteasome 20S subunit alpha 1)
- UCMA (upper zone of growth plate and cartilage matrix associated)
- PSMD12 (proteasome 26S subunit, non-ATPase 12)
- SKP2 (S-phase kinase associated protein 2)
- ITGBL1 (integrin subunit beta like 1)
- CCND1 (cyclin D1)
- HDAC3 (histone deacetylase 3)
- DLX5 (distal-less homeobox 5)
- PSMC5 (proteasome 26S subunit, ATPase 5)
- PSMD13 (proteasome 26S subunit, non-ATPase 13)
- UBA52 (ubiquitin A-52 residue ribosomal protein fusion product 1)
- PPARGC1A (PPARG coactivator 1 alpha)
- BMP2 (bone morphogenetic protein 2)
- GLI2 (GLI family zinc finger 2)
- SATB2 (SATB homeobox 2)
- HAND2 (heart and neural crest derivatives expressed 2)
- PSMA4 (proteasome 20S subunit alpha 4)
- LGALS3 (galectin 3)
- PSMD1 (proteasome 26S subunit, non-ATPase 1)
- SP7 (Sp7 transcription factor)
- TWIST1 (twist family bHLH transcription factor 1)
- GSK3B (glycogen synthase kinase 3 beta)
- HES1 (hes family bHLH transcription factor 1)
- NR3C1 (nuclear receptor subfamily 3 group C member 1)
- PSMB5 (proteasome 20S subunit beta 5)
- PSMC2 (proteasome 26S subunit, ATPase 2)
- PSMA6 (proteasome 20S subunit alpha 6)
- PSMB6 (proteasome 20S subunit beta 6)
- CUL1 (cullin 1)
- PSMC4 (proteasome 26S subunit, ATPase 4)
- PSMA5 (proteasome 20S subunit alpha 5)
- PSMD11 (proteasome 26S subunit, non-ATPase 11)
- RUNX2 (RUNX family transcription factor 2)
- HDAC6 (histone deacetylase 6)
- SMURF1 (SMAD specific E3 ubiquitin protein ligase 1)
- YES1 (YES proto-oncogene 1, Src family tyrosine kinase)
- MAPK3 (mitogen-activated protein kinase 3)
- PSMC6 (proteasome 26S subunit, ATPase 6)
- MMP13 (matrix metallopeptidase 13)
- IHH (Indian hedgehog signaling molecule)
- PSMB7 (proteasome 20S subunit beta 7)
- AKT1 (AKT serine/threonine kinase 1)
- CBFB (core-binding factor subunit beta)
- PSMB4 (proteasome 20S subunit beta 4)
- HEY2 (hes related family bHLH transcription factor with YRPW motif 2)
- TWIST2 (twist family bHLH transcription factor 2)
- STUB1 (STIP1 homology and U-box containing protein 1)
- ITGA5 (integrin subunit alpha 5)
- RPS27A (ribosomal protein S27a)
- PPM1D (protein phosphatase, Mg2+/Mn2+ dependent 1D)
- PPARGC1B (PPARG coactivator 1 beta)
- MAF (MAF bZIP transcription factor)
- ESRRA (estrogen related receptor alpha)
- BAX (BCL2 associated X, apoptosis regulator)
- SEM1 (SEM1 26S proteasome subunit)
- PSMA2 (proteasome 20S subunit alpha 2)
- WWTR1 (WW domain containing transcription regulator 1)

Link: https://reactome.org/PathwayBrowser/#/R-HSA-8878166
